Organism: Homo sapiens
Source: miEAA, GO Annotations indirect mature

microRNAs (57):
hsa-miR-125a-3p hsa-miR-1268a hsa-miR-1268b hsa-miR-128-1-5p hsa-miR-128-2-5p hsa-miR-140-3p hsa-miR-185-5p hsa-miR-1914-3p hsa-miR-212-5p hsa-miR-223-5p hsa-miR-2276-5p hsa-miR-297 hsa-miR-299-3p hsa-miR-3179 hsa-miR-3184-5p hsa-miR-3189-3p hsa-miR-34a-5p hsa-miR-34c-5p hsa-miR-3659 hsa-miR-3688-5p hsa-miR-423-5p hsa-miR-4279 hsa-miR-4469 hsa-miR-4491 hsa-miR-449a
hsa-miR-449b-5p hsa-miR-4657 hsa-miR-4658 hsa-miR-4707-5p hsa-miR-4743-5p hsa-miR-4786-5p hsa-miR-483-3p hsa-miR-515-5p hsa-miR-5194 hsa-miR-519d-5p hsa-miR-519e-5p hsa-miR-548au-3p hsa-miR-552-3p hsa-miR-5587-3p hsa-miR-567 hsa-miR-5693 hsa-miR-5695 hsa-miR-574-5p hsa-miR-642a-5p hsa-miR-6734-5p hsa-miR-6738-5p hsa-miR-6749-3p hsa-miR-6763-3p hsa-miR-6781-5p hsa-miR-6790-5p
hsa-miR-6864-5p hsa-miR-6892-3p hsa-miR-7515 hsa-miR-769-5p hsa-miR-877-3p hsa-miR-891a-3p hsa-miR-942-5p

microRNA set: positive regulation of synapse structural plasticity (GO:0051835)
